Capillary malformation (disorder)
Homo sapiens, Enrichr library DisGeNET

Set type: genes associated with a disease
Resource: https://www.disgenet.org

Genes (22):
GNAQ, STAT1, CMC1, RASA1, IL12RB1, PIK3CA, AIRE, IL17D, KLRB1, MYH9, IL17F, NUDT11, MTA2, GNA11, IL17A, ICAM1, IL22, CCR6, STAT3, CXCR3, IL17RA, TRAF3IP2
